Transcription factor: BSX (brain specific homeobox)
Species: Homo sapiens
Database: ChEA3 tissue library, urinary
Content: genes co-expressed with the factor in samples of this tissue

Co-expressed genes (300):
TUBBP11, RPL31P40, CBX3P6, KLF2P3, KRTAP10-4, OR10W1, RP1-81D8.5, ATP5MKP1, RP11-848D3.4, RBPJP6, RSL24D1P9, RPL7AP69, PLSCR5, RP11-629B11.4, HNF4GP1, CCDC182, RP13-157F18.2, RPL37P25, DNAJA1P6, NXNP1, OR52K3P, RP11-216M21.8, RP11-98H4.4, C1DP4, RP11-240E2.2,
KRTAP10-10, KRT8P4, RP11-12P19.2, PRDX2P1, RP4-663N10.2, RP11-219I21.1, CTD-3018O17.6, CTD-2343P13.1, ZNF736P10Y, RP5-908D6.1, BCRP6, RP11-597A11.3, LA16C-3G11.7, SNRPCP5, RP11-986E7.2, OR2V2, HLA-U, CTD-2535L24.2, EIF4A2P1, CTD-2396E7.7, RP3-481A17.1, KRT18P6, SCRT2, RP11-560G2.2, UBA52P3,
RP11-613M5.1, AC073465.1, OTUD4P1, CYCSP20, RP11-569A2.2, HCG4P3, RP11-12M9.4, AC007677.2, DAZ4, RP11-717A5.1, KRT28, PA2G4P3, DAZ1, KRT8P5, MTCYBP22, MYH6, MT1HL1, CTD-2325K12.1, DKK4, TRIM60P19, RP11-632K21.3, CASP12, USP9YP13, ATP5F1AP4, KRT8P25,
AXIN2, RP11-350J20.9, RP11-219G17.6, FAM8A3P, RPL7AP72, CALM2P2, RP11-558O12.1, DAZ2, AC008694.3, GVINP1, CA7, SLC8A2, RPL22P22, RAC1P5, COX4I1P1, RP11-61F5.1, GCNT1P5, RP3-461P17.6, AC108032.1, HMGB1P25, PRR9, KRT35, MEMO1P3, AC097533.1, KRT32,
UBE2V2P1, COX5BP7, S100A11P1, RPL41P1, RP11-356M20.2, KRT43P, RP11-45H22.1, HNRNPCP10, CTD-2315A10.1, CTD-2282P23.1, RGS7BP, MYL6P5, KRT23, DUSP8P2, RP5-972B16.2, ST13P2, PDCL3P7, PRKG2, RP11-430C1.2, RPL17P49, RP11-368M16.6, RP11-307E17.11, KRT38, PPP1R2P5, OR51C4P,
GYG1P3, RP11-119H12.4, DYNLL1P4, FGF20, XXBAC-BPGBPG24O18.1, RP1-191J18.65, SNX2P2, COX17P1, DEFB124, RAC1P3, RP11-384B12.2, RP11-959F10.5, RP11-112J1.3, RP11-124G5.1, AC068538.2, KRT39, SLC28A3, TUBBP8, VEGFD, RPS26P2, RP11-548K12.2, RP11-553L6.3, GLP1R, GDF10, TUBB3P2,
TGM7, RP11-448N3.1, RPS24P6, MYL6P2, RPL21P41, RPL35P8, CTD-2377D24.2, LRRTM3, OR5M3, NOTUM, HMGB3P27, RP11-158N24.1, AC008265.2, NPM1P52, RP11-989E6.13, KRT90P, RP11-1E11.1, UBE2V2P2, GSTA12P, CDC27P2, KB-1073A2.1, RPS3P1, RP11-443I9.1, TNFRSF19, SEPTIN7P7,
GAPDHP31, CFL1P4, KRT18P33, DPP3P2, MSNP1, CLIC4P1, ASIC4, RP1-28C20.1, RP11-744H18.1, SP7, RP4-612B18.1, PPATP1, RP11-93O17.1, KRT8P20, PFN1P12, HPRT1P3, ICE2P2, RNF19BPY, AC090453.1, SERPINH1P1, RP11-395B20.2, RP11-4M23.4, LMO1, MRPS31P1, RP11-815J4.5,
RP11-45P15.2, RP11-963H1.1, RPS6P7, RP11-282M16.1, RP11-1100L3.4, PPP1R12A, CCND2, BMPR1AP1, SLC40A1, RP11-416L21.2, HMGB1P45, AC009518.2, FLT1P1, DNAJB1P1, IL3, KRT27, RPSAP24, CCNQP3, RP11-310A13.2, CTC-523E23.9, RP11-419M24.4, RP11-181C21.4, B3GNT2P1, RP4-533D7.3, BIRC8,
NXPE4, CRIP3, CNN2P10, RP11-615I2.3, CEP295NL, RP11-857B24.2, AF013593.1, YWHAQP7, GEMIN8P3, ME2P1, HOXA10-HOXA9, CALM2P3, RP11-314A15.2, CALM1P2, UQCRHP3, AKIRIN2P1, POTEB2, BMP4, RP11-700P18.2, RP11-88L20.1, IGKV2OR2-7, IGKV2OR2-7D, ARF4P4, RP11-97C18.1, AMELX,
CACNG3, CTD-2132H18.3, RP11-446E9.1, IL27, RP11-125F14.2, RP11-529G21.3, RP1-138B7.6, RPL21P133, BAMBI, PALM2AKAP2, RNF43, SSTR4, CLIC4P3, CALR3, HMGA1P8, RP11-1036F1.1, RPL30P3, R3HDM2P2, SMARCE1P5, HLA-G, HTR1B, RP1-249H1.3, KB-1683C8.1, ATP2B2, SEZ6L,
FKBP1C, RANP5, RP4-785J1.1, DSG4, UBE2Q2P9, KRT18P43, TUBB8P6, DUSP8P1, USP12PY, DDX10P2, SEPTIN7P8, HMGA1P6, PTP4A3, RPL12P50, RP11-158I3.1, THAP12P2, SP6, SLC4A1APP1, HMGB3P10, RP4-810F7.1, RP11-120B7.1, RP11-445P17.5, RP11-352B15.5, CSNK1A1L, APCDD1
